Organism: Homo sapiens
Source: miEAA, miRWalk Pathways mature

microRNAs (36):
hsa-let-7d-5p, hsa-miR-106b-3p, hsa-miR-10b-5p, hsa-miR-124-3p, hsa-miR-125b-5p, hsa-miR-128-3p, hsa-miR-1296-5p, hsa-miR-142-3p, hsa-miR-155-5p, hsa-miR-16-5p, hsa-miR-186-5p, hsa-miR-192-5p, hsa-miR-196b-5p, hsa-miR-19b-3p, hsa-miR-204-5p, hsa-miR-21-5p, hsa-miR-215-5p, hsa-miR-22-3p, hsa-miR-25-3p, hsa-miR-26b-5p, hsa-miR-296-3p, hsa-miR-32-5p, hsa-miR-324-3p, hsa-miR-331-3p, hsa-miR-335-5p,
hsa-miR-340-5p, hsa-miR-34a-5p, hsa-miR-365a-3p, hsa-miR-375-3p, hsa-miR-424-5p, hsa-miR-484, hsa-miR-7-5p, hsa-miR-744-5p, hsa-miR-9-5p, hsa-miR-93-5p, hsa-miR-96-5p

microRNA set: P00041 Metabotropic glutamate receptor group I pathway
